microRNA set: ADRM1
Species: Homo sapiens
Database: miEAA, miRTarBase mature

microRNAs (49):
hsa-miR-5094, hsa-miR-6780a-5p, hsa-miR-6748-5p, hsa-miR-19a-3p, hsa-miR-891a-5p, hsa-miR-1233-5p, hsa-miR-363-5p, hsa-miR-106b-3p, hsa-miR-521, hsa-miR-149-3p, hsa-miR-1293, hsa-miR-6851-5p, hsa-miR-2276-3p, hsa-miR-3689d, hsa-miR-30b-3p, hsa-miR-194-3p, hsa-miR-4455, hsa-miR-7854-3p, hsa-miR-93-3p, hsa-miR-6799-5p, hsa-miR-3689b-3p, hsa-miR-769-3p, hsa-miR-5693, hsa-miR-4483, hsa-miR-3689c,
hsa-miR-6785-5p, hsa-miR-1238-3p, hsa-miR-6756-5p, hsa-miR-4710, hsa-miR-4728-5p, hsa-miR-7106-5p, hsa-miR-744-5p, hsa-miR-24-3p, hsa-miR-3689a-3p, hsa-miR-1273h-5p, hsa-miR-584-3p, hsa-miR-484, hsa-miR-6766-5p, hsa-miR-19b-3p, hsa-miR-92a-3p, hsa-miR-6804-5p, hsa-miR-6778-5p, hsa-miR-34a-3p, hsa-miR-6883-5p, hsa-let-7b-5p, hsa-miR-6745, hsa-miR-6779-5p, hsa-miR-4326, hsa-miR-125b-5p
